Gene list: PMC5374157 F1
Species: Homo sapiens
Database: Enrichr library PFOCR Pathways 2023
Study: PMC5374157
Set type: genes read from a pathway figure of a published paper
Resource: https://pfocr.wikipathways.org/

Genes (15):
IL18, TYK2, STAT2, MYD88, IL2, TRAF6, STAT1, IRF9, JAK1, JAK3, IFNAR1, JAK2, IL21, IFNAR2, IL15
